Esophageal Stenosis
Rattus norvegicus, Rat Genome Database disease ontology annotations

A stricture of the ESOPHAGUS. Most are acquired but can be congenital.

Identifier: DOID:9000837
Synonyms: Esophageal Stenoses; Esophageal Stricture
Parent terms: is a esophageal disease
Evidence codes: ISO sequence orthology

Genes annotated directly (5):
- Aaas (aladin WD repeat nucleoporin): ISO from ClinVar PMID:11159947
- Chd7 (chromodomain helicase DNA binding protein 7): ISO from ClinVar PMID:25741868
- Cplane1 (ciliogenesis and planar polarity effector complex subunit 1): ISO from ClinVar PMID:25741868
- Dennd5b (DENN domain containing 5B): ISO from ClinVar PMID:25741868
- Sod2 (superoxide dismutase 2): ISO from CTD PMID:11121210
